SOX18 (SRY-box transcription factor 18)
Homo sapiens, ChEA3, ARCHS4 co-expression library

Content: the 300 genes whose expression follows the factor's most closely across public RNA-seq samples

Co-expressed genes (300):
ROBO4 CDH5 TIE1 CLEC14A VWF MMRN2 ACVRL1 ECSCR BCL6B HSPG2 PECAM1 MCAM PLXND1 CD93 HSPA12B ENG RASIP1 ADGRL4 ADCY4 DOCK6 EFEMP1 FLT4 APLN PCDH12 RAMP2
FGD5 PTPRB FAM43A EGFL7 DLL4 SHANK3 MMRN1 NOTCH4 ESAM NHERF2 TNS2 PDGFB VWFP1 RHOB HYAL2 SEMA3G HHIP GPIHBP1 FZD4 ECE1 LRRC32 LAMA4 SYNPO PLVAP PNPLA2
SOX7 CCL14 PALMD TEK GJA4 RHOJ NPR1 JAG2 EPAS1 HTR1B EPHB4 COL4A2 KANK3 PLSCR4 TGFBR2 C1QTNF5 EHD2 SOX17 JCAD COL18A1 BOK EMCN CALCRL LIPE TRARG1
ADGRF5 CASKIN2 RPS6KA2 TINAGL1 KDR TM4SF18 CCM2L PLIN4 TSPAN9 SEMA3F PEAR1 MYO1C HSPB6 CD34 TNS1 RAPGEF3 CAVIN1 SHE ITGA5 ADAM15 BCAR1 BMP6 ARAP3 SELENON AOC3
PROCR TAOK2 KIF1C NID1 ZNF358 COL15A1 PLIN1 BGN COL4A1 BMX ADGRA2 LDLRAD2 MYCT1 ESM1 TXNDC5 CLEC3B ERG SMTN LDB2 LIMS2 EDN1 LAMB2 GASK1B BTNL9 FKBP1A
AQP7 DCHS1 CRIM1 TSPAN18 FBLIM1 AFAP1L1 SORBS3 GPD1 DOCK9 CRIP2 MEOX1 C1QTNF1 IGFBP7 RAMP3 CIDEC ICAM2 ADIRF PCDH1 EXOC3L1 RRAS ADAMTS7 ANGPT2 THBS1 LAMB1 CDC42EP1
CLDN5 SEC14L1 NFIC SLCO2A1 DAB2IP NTN4 TMEM255B CAV1 EHD4 CYB5R3 GSN DYSF ANGPTL2 CD151 MAP3K11 MAPK11 SMAD6 PHLDB1 PTPRM BACE2 TAMALIN KCTD12 NFE2L1 LTBP4 SASH1
CD300LG VEGFB ARHGAP29 GJA5 SORBS1 CDC42BPB THSD1 PRKACA PALM2AKAP2 SLC2A4RG SPNS2 LRP5 HDAC7 NUCB1 ZDHHC8 TGM2 ARHGEF15 FLT1 SERPINE1 VWA1 CD81 RGS3 LEP PLXNA2 DLC1
TBX1 TRIM8 PKN3 GPR4 SKI PPM1F PXDC1 KCNIP2 AVPR2 RETSAT AQP1 INF2 GGN WWTR1 MXD4 SOD3 ITGA7 HTRA3 SH3GL1 CNOT12 ADCY6 AGPAT2 MAP3K6 NEURL1B ARHGEF17
ALDH2 FAM124B HSPB7 GNAI2 ARHGAP31 LZTS2 PPP1R12C LTBP2 PTP4A3 NOS3 DIPK1B GNA11 SEMA6B ATN1 SLC12A4 LTBP3 ZC3H7B CCN2 ERF GIPC3 RHOC IRX6 PXDN ACACB PIP5K1C
SH3D19 ABLIM3 MGLL TP53I11 HYI TSPAN15 FOXC2 TRAF7 FHL1 PDE2A TRIP10 BMPR2 PKN1 GIMAP8 FSCN1 VASH1 TMEM184B TLE2 ALPK3 PLPP1 CIDEA DAPK3 MYZAP NDST1 MTUS1
HRCT1 LPL CAV2 CYYR1 UNC5B FBLN2 EMP1 MAP7D1 HOXD8 CAPNS1 A4GALT KANK2 COX7A1 FCN2 ITM2A ECM2 CHRDL1 ZBTB47 GDPD5 SCARF1 PRXL2A CTIF B4GALT2 SPTBN1 HECW2
